GO term: general transcription initiation factor activity
Species: Bos taurus
Database: Gene Ontology annotations
Description: A molecular function required for core promoter activity that mediates the assembly of the RNA polymerase holoenzyme at promoter DNA to form the pre-initiation complex (PIC). General transcription factors (GTFs) bind to and open promoter DNA, initiate RNA synthesis and stimulate the escape of the polymerase from the promoter. Not all subunits of the general transcription factor are necessarily present at all promoters to initiate transcription. GTFs act at each promoter, although the exact subunit composition at individual promoters may vary.
Identifier: GO:0140223
Synonyms: basal transcription factor activity; general transcription factor activity; GTF activity
Parent terms: is a molecular_function
Child terms with annotated genes: RNA polymerase III general transcription initiation factor activity (10); RNA polymerase I general transcription initiation factor activity (4); RNA polymerase II general transcription initiation factor activity (24)
Aspect: molecular function
Evidence codes: IBA biological aspect of ancestor; IEA electronic annotation

Genes annotated directly (2):
- TBPL1 (TATA-box binding protein like 1): enables, IBA
- DR1 (down-regulator of transcription 1): enables, IEA

Further genes annotated to more specific terms (34):
- BRF1 (BRF1 RNA polymerase III transcription initiation factor subunit)
- BRF2 (BRF2 RNA polymerase III transcription initiation factor subunit)
- DRAP1 (DR1 associated protein 1)
- F1MKV5
- F1MP59
- G3N2A6
- GTF2A1 (general transcription factor IIA subunit 1)
- GTF2A2 (general transcription factor IIA subunit 2)
- GTF2B (general transcription factor IIB)
- GTF2E2 (general transcription factor IIE subunit 2)
- GTF2F1 (general transcription factor IIF subunit 1)
- GTF2H2 (general transcription factor IIH, polypeptide 2, 44kDa)
- GTF2H3 (general transcription factor IIH subunit 3)
- GTF3C1 (general transcription factor IIIC subunit 1)
- GTF3C2 (general transcription factor IIIC subunit 2)
- GTF3C3 (general transcription factor IIIC subunit 3)
- GTF3C4 (general transcription factor IIIC subunit 4)
- GTF3C5 (general transcription factor IIIC subunit 5)
- GTF3C6 (general transcription factor IIIC subunit 6)
- RRN3 (RNA polymerase I transcription factor RRN3)
- SNAPC2 (small nuclear RNA activating complex polypeptide 2)
- SNAPC4 (small nuclear RNA activating complex polypeptide 4)
- SNAPC5 (small nuclear RNA activating complex polypeptide 5)
- TAF1 (TATA-box binding protein associated factor 1)
- TAF1C (TATA-box binding protein associated factor, RNA polymerase I subunit C)
- TAF2 (TATA-box binding protein associated factor 2)
- TAF4 (TATA-box binding protein associated factor 4)
- TAF4B (TATA-box binding protein associated factor 4b)
- TAF5 (TATA-box binding protein associated factor 5)
- TAF6 (TATA-box binding protein associated factor 6)
- TAF6L (TATA-box binding protein associated factor 6 like)
- TAF7 (TATA-box binding protein associated factor 7)
- TAF9 (TATA-box binding protein associated factor 9)
- TBP (TATA-box binding protein)
